Organism: Mus musculus
Source: Enrichr library Allen Brain Atlas
Set type: genes expressed above or below the brain average in a brain structure
Resource: http://www.brain-map.org/

Up-regulated or higher (301):
Aanat, Abca1, Ccr9, Adam32, Adamts14, Adamts3, Agtr2, Ak8, Akap14, Alg14, Anxa9, Apol8, Aqp1, Armc2, Asah2, Asb17, Atf1, Atg2a, Atp23, Atp6v1g3, Batf, Bcas1, Bcl2, Brs3, C10ORF128,
C1ORF158, C2cd2, C3ORF20, C3ORF62, C5ar1, C8ORF82, C9ORF173, C9ORF50, Cables2, Cad, Caprin2, Card9, Ccdc121, Ccdc126, Ccdc38, Ccdc42, Ccr5, Cdkl1, Cdr2l, Cdx4, Cep152, Cep290, Cfap70, Cfl2, Chpf,
Chst3, Cidec, Cklf, Cldn2, Clec4n, Cmc1, Ccr4, Coq10a, Cpvl, Crygn, Cxxc4, Cyb5r2, Dach2, Ddx52, Ddx59, Dio1, Dmc1, Dmp1, Dmrt3, Eci2, Eef1akmt2, Elmod2, Emx2, Erbb3, Erich1,
Esrp2, Esrrg, Ezr, Fam185a, Fanci, Fancm, Fbln7, Fbxo24, Fbxo40, Fbxo5, Fbxw10, Fchsd2, Fermt3, Fes, Fgd1, Fgf16, Fmo3, Foxr1, Fsip1, Gata1, Gcsh, Gem, Gga3, Ggct, Ggps1,
Gimap1-gimap5, Gltpd2, Glud1, Gmpr, Gne, Gpr107, Gpr183, Grin2d, Guca2a, H1f6, Hat1, Hccs, Helq, Hhatl, Hibch, Hmcn1, Hmgxb4, Hnf1a, Hpdl, Igsf10, Il13ra2, Il1a, Il7, Ing3, Ino80d,
Ints2, Itga2, Itga9, Itgax, Itgb1bp2, Itpr2, Jkamp, Kcnj1, Kcnj13, Kcnrg, Kctd8, Kera, Khk, KIAA1407, KIAA1919, Kif17, Sco1, Klhl8, Klk14, Krt73, Lcorl, Lipe, Lipt2, Lmod2, LOC101928991,
Lpcat2, Lrr1, Lrrc26, Lrrc3c, Lrrc43, Lypd4, Lyz1, Lyzl6, Mafk, MAGEA11, Mbnl1, Mep1b, Mfrp, Mgmt, Mipol1, Mmp2, Mrpl22, Mrpl46, Mrpl47, Mrpl52, Mrps11, Mrps2, Ms4a5, Myo6, Myom2,
Naalad2, Ncr1, Neurog3, Nhlrc1, Nhs, Nif3l1, Ninj1, Nipbl, Nod1, Npb, Nr2e1, Nrg3, Nrm, Nt5c1a, Nudt7, Ocel1, Odf1, Ooep, Or10w1, Or13g1, OR7A17, Osm, Otx2, P2ry2, Pals1,
Parp2, Pde12, Pemt, Pfn3, Pgm5, Phox2b, Pi4k2b, Pjvk, Plcd4, Pld1, Plpp5, Polm, Ppig, Ppl, Prmt3, Ptger1, Pth, Pyroxd2, Qrsl1, Qtrt1, Qtrt2, Rad1, Rbak, Renbp, Rgs13,
Riiad1, Rlim, Rpgrip1l, Rpp14, Rragb, Rwdd4a, Rxfp2, S100a13, Saxo6, Scarf2, Sele, Senp5, Sftpc, Sgpp2, Shisal2b, Shroom4, SIGLEC8, Six6, Slc27a2, Slc28a1, Slc29a2, Slc37a4, Slc44a1, Smad6, Smc6,
Sox11, Sp7, Spag6, Spata21, Spr, Sprr3, Ssbp1, Steap1, Stk24, Stk31, Syt3, Tal2, Tas1r1, TAS2R1, Tbc1d2b, Tent5d, Tet3, Tff3, Tgm5, Thnsl1, Timm8a1, Tmem126b, Tmem207, Tmem86b, Tnfaip3,
TP53BP2, Trex2, Trim72, Trmu, Tsen15, Tspan12, Ttk, Ttr, Ufd1, Unc5cl, Usp25, Vgll1, Wdr59, Wdr81, Xaf1, Zcchc4, Zdhhc1, Zdhhc3, Zfp354b, Zfp367, Zfp511, Zmat1, ZNF175, ZNF449, ZNF454,
ZNF558

Down-regulated or lower (300):
Pcdha11, Kcnt2, Cartpt, Sergef, Pamr1, Fbxl19, Rfx3, Lix1, Dnase1, Syt10, Rab3b, Slc25a43, ZNF780A, Cpsf7, Vamp2, Ramp1, Rims3, Ca4, Marveld1, Fah, Dgkg, Mfsd2a, Yipf5, Snrnp70, Anxa13,
Foxj2, Mycbpap, Rhbdl1, Psme1, Celf5, Ogfod1, Tspan10, Tecpr1, Med7, ZNF7, Nxph2, Csmd3, Nnat, Slc12a7, KIAA1024L, Ncald, Gpr83, Celf2, Farp2, Ap3m2, Unc93a, Aadac, Unk, Igfbp1, Ccnd1,
Nos3, Itga11, Ube2k, Tbc1d13, Rc3h1, Unc5d, Rps2, Ptpn5, Twf2, Rflnb, Zmynd8, Mansc1, Ngb, Gap43, Nr2f2, Nedd4l, Myt1l, Slc36a2, Sgsm2, Or4m1, Zfp57, Zfp667, Chd3, Pcsk1, Tmem183a,
Ica1l, Grik5, Ly6h, Scn2b, Ppef2, Slc25a38, Igfbpl1, Ptprn, Kdm4b, Gabrb1, Matn4, Clybl, Commd10, Fzd2, Pcdha5, Ccr6, Scn2a, Rfc4, ZNF644, Cpne7, Ntrk2, Hook1, Rbm4b, Bdnf, Dlk2,
Pde1a, Doc2a, Vps11, Eif4ebp1, Dagla, Rassf1, Pou5f1, Nell2, Maob, Syt1, Enox1, LOC728392, Tmem119, Scn3b, Stx1a, Lctl, Trpm6, Fam120c, Cryl1, Il10rb, Ssbp4, Rtn4rl1, Kcnb1, Rapgefl1, Krabd3,
Tef, Exoc6, Parp8, Cxcl13, Prrc2b, C1ORF95, Npy, Ttyh3, Rps21, Lrrc3b, Gsto2, C20ORF141, Gnat2, Sfpq, Atp2b4, Jund, Cacna2d1, Celf4, Crabp2, Anks4b, Kcng3, Cacna1e, Taf12, Camk2a, Ppic,
Astn1, Zmym3, Cldn8, Nck2, Adamts18, Prkg2, Jph4, Fmo1, Alg9, Osgep, Sar1a, Wdr6, Flrt3, Irf7, Cdh11, Nktr, Pcdh18, Ldha, Nupr1, Osbpl3, Pdzd4, Dcaf12l2, Grm7, Lipc, Mcfd2,
Cdh8, Fbxl16, Bex4, Garnl3, Nt5dc3, Armc5, Gabra4, Usp11, Mboat7, Reg3g, Rasal1, Nt5c, Herc1, Psd, C4ORF29, Arpc2, Fam76a, Utp18, Slc35a1, Adra2b, Cdk5r1, Hyal1, Sbf2, Zfp354a, Dlx6,
Prr9, Igsf8, Serpinb13, ZNF778, Mpzl1, Dcaf7, Lratd1, Sirpa, Boll, Ciao3, Camk2b, Hpcal4, Tmem79, Amn, Timp2, COMMD3-BMI1, Cbx7, Nlgn3, Eddm3b, Lcn6, Slc6a7, Vps33a, Spata2, Aknad1, Nxph3,
Peli1, Calb1, Akr1b10, Crip1, Slc14a2, Dapk2, Hnrnpu, Dapk1, Ralyl, Synpr, Retreg2, Zfp207, Kcnj2, Cpa1, Cnga4, Col25a1, Mmp17, Pprc1, Rgma, Ptpru, Slc33a2, Poglut2, Pcdha7, Stmn1, Syn2,
Ccdc116, Prkar2b, Fbxw4, Tent5b, Hpca, Matk, Ncoa5, Agap2, Il34, Hspa1l, Tfap2d, Eras, Lrriq4, Cbln2, Fxn, Vgf, Casd1, Pnrc2, Hspa2, Surf6, Oaf, Itm2c, Cpne5, Gria1, Tnfaip8l3,
Cimap1a, Atp11b, Actn2, Chd1l, Pde4b, Txndc12, Ugt2a2, Mpo, Rgs8, Kcna5, Eif4enif1, Gprin1, Dmbt1, Prr12, Ltk, Nox4, Maged1, Cxadr, Sez6l, Ccn4, Eef1b2, Foxf2, Htr1a, Sltm, Pcdhga12

Gene list: r3 part of lateral vestibular nucleus
